# RP11-85M11.2

Organism: Homo sapiens
Source: miEAA, NPInter mature

microRNAs (3):
- hsa-miR-5688
- hsa-miR-382-5p
- hsa-miR-495-3p
